Organism: Danio rerio
Source: ZFIN single-gene phenotypes, by affected structure or process
Aspect: zebrafish anatomy
Further genes annotated only to more specific terms: 585

Genes whose perturbation gives this phenotype (60):
- cnbpa (CCHC-type zinc finger, nucleic acid binding protein a): (decreased size) WT + MO1-cnbpa ZDB-PUB-111027-14; (decreased size) WT + MO2-cnbpa ZDB-PUB-111027-14
- coro1ca (coronin 1Ca): (morphology) hu5910Tg + MO1-coro1ca ZDB-PUB-140731-3; (fused with pharyngeal arch 2) ba2Tg + MO1-coro1ca ZDB-PUB-140731-3
- cpsf4 (cleavage and polyadenylation specific factor 4): (malformed) cpsf4<hi1Tg/hi1Tg> ZDB-PUB-961219-19
- cygb1 (cytoglobin 1): (decreased amount) cygb1<sud20/sud20> (RW) ZDB-PUB-201229-21
- dio3b (iodothyronine deiodinase 3b): (increased amount) WT + MO1-dio3b ZDB-PUB-121205-29
- dmrt2b (doublesex and mab-3 related transcription factor 2b): (cell decreased amount) ba2Tg + MO3-dmrt2b ZDB-PUB-181021-1; (decreased amount) y1Tg + MO3-dmrt2b ZDB-PUB-181021-1; (neural crest decreased amount) ba2Tg; ioz15Tg + MO3-dmrt2b ZDB-PUB-181021-1
- dstyk (dual serine/threonine and tyrosine protein kinase): (malformed) AB/TU + MO1-dstyk ZDB-PUB-130729-8
- ece1 (endothelin converting enzyme 1): (decreased distribution) WT + MO1-ece1 + MO4-tp53 ZDB-PUB-170122-1
- edn1 (endothelin 1): (joint physical object quality) edn1<tf216b/tf216b> ZDB-PUB-030304-17; (mesenchyme decreased area) edn1<tf216b/tf216b>; y1Tg (AB) ZDB-PUB-130711-1; (decreased length) edn1<tf216b/tf216b>; y1Tg (AB) ZDB-PUB-130711-1; 19 more
- ednrab (endothelin receptor type Ab): (decreased length) WT + MO1-ednrab ZDB-PUB-130904-3
- ep300a (EP300 lysine acetyltransferase a): (decreased size) gib1002Tg + MO4-ep300a ZDB-PUB-180208-2
- ep300b (EP300 lysine acetyltransferase b): (decreased size) gib1002Tg + MO3-ep300b ZDB-PUB-180208-2
- fgfr3 (fibroblast growth factor receptor 3): (morphology) fgfr3<zf3388/zf3388> (AB) ZDB-PUB-200710-20; (morphology) fgfr3<zf3389/zf3389> (AB) ZDB-PUB-200710-20
- fn1a (fibronectin 1a): (morphology) fn1a<tl43c/tl43c>; ha01Tg; vu234Tg (AB/TU) ZDB-PUB-220623-10; (disorganized) fn1a<tl43c/tl43c>; ha01Tg; vu234Tg (AB/TU) ZDB-PUB-220623-10; (embryonic morphogenesis disrupted) fn1a<kt259/kt259> ZDB-PUB-130904-3; 1 more
- fosab (Fos proto-oncogene, AP-1 transcription factor subunit b): (fused with pharyngeal arch 2) ba2Tg + CRISPR1-fosab + CRISPR2-fosab ZDB-PUB-230904-62; (fused with pharyngeal arch 2) ba2Tg + MO2-fosab ZDB-PUB-230904-62; (morphology) ba2Tg + MO2-fosab ZDB-PUB-230904-62; 1 more
- foxc1a (forkhead box C1a): (ossification decreased process quality) foxc1a<ua1017/ua1017> (AB) ZDB-PUB-220728-10; (cartilage development decreased occurrence) foxc1a<el543/el543> ZDB-PUB-180520-1
- foxd3 (forkhead box D3): (fused with pharyngeal arch 2) foxd3<ct110aRGt/ct110aRGt> ZDB-PUB-121220-10
- foxi1 (forkhead box i1): (aplastic) foxi1<hi1321Tg/hi1321Tg> ZDB-PUB-040708-1
- foxl1 (forkhead box L1): (ossification decreased process quality) foxl1<nfl1/nfl1> (AB) ZDB-PUB-220728-10
- frzb (frizzled related protein): (mesenchyme decreased amount) WT + MO3-frzb ZDB-PUB-130710-93
- fscn1a (fascin actin-bundling protein 1a): (morphology) fscn1a<zd1011/zd1011> ZDB-PUB-150122-3; (absent) fscn1a<zd1011/zd1011> ZDB-PUB-150122-3; (neural crest cell migration process quality) fscn1a<zd1011/zd1011> ZDB-PUB-150122-3; 1 more
- fzd7a (frizzled class receptor 7a): (mesenchyme decreased amount) WT + MO2-fzd7a ZDB-PUB-130710-93
- grem2b (gremlin 2, DAN family BMP antagonist b): (malformed) WT + MO1-grem2b ZDB-PUB-111114-10
- hdac1 (histone deacetylase 1): (chondrocyte shape) hdac1<b382/b382> ZDB-PUB-130610-66; (has fewer parts of type chondrocyte) hdac1<b382/b382> ZDB-PUB-130610-66; (malformed) hdac1<b382/b382> ZDB-PUB-130610-66
- hmgcrb (3-hydroxy-3-methylglutaryl-CoA reductase b): (decreased amount) hmgcrb<s617/+> ZDB-PUB-160805-4; (decreased amount) hmgcrb<s617/s617> ZDB-PUB-160805-4
- hspg2 (heparan sulfate proteoglycan 2): (decreased amount) AB + MO4-hspg2 ZDB-PUB-210309-5
- htt (huntingtin): (decreased size) AB + MO1-htt ZDB-PUB-090217-4; (mislocalised ventrally) AB + MO1-htt ZDB-PUB-090217-4; (decreased size) AB + MO1-htt ZDB-PUB-090526-19; 1 more
- jag1b (jagged canonical Notch ligand 1b): (dorsal region decreased amount) jag1b<b1105/b1105>; el10Tg; y1Tg ZDB-PUB-170715-7; (dorsal region absent) jag1b<b1105/b1105>; el10Tg; y1Tg ZDB-PUB-170715-7; (absent) jag1b<b1105/b1105> ZDB-PUB-180520-1; 1 more
- kng1 (kininogen 1): (disorganized) zf220Tg + MO2-kng1 ZDB-PUB-140722-17
- mars1 (methionyl-tRNA synthetase 1): (hypoplastic) mars1<hi4134Tg/hi4134Tg> ZDB-PUB-131121-26
- mir27a (microRNA 27a): (decreased amount) AB + MO2-mir27a ZDB-PUB-170621-12; (decreased distribution) AB + MO2-mir27a ZDB-PUB-170621-12
- mynn (myoneurin): (apoptotic process increased process quality) mynn<ioz054Gt/ioz054Gt> ZDB-PUB-220622-19
- nkx2-5 (NK2 homeobox 5): (absent) WT + MO2-nkx2.5 ZDB-PUB-170122-1; (decreased distribution) WT + MO2-nkx2.5 ZDB-PUB-170122-1
- nkx3-2 (NK3 homeobox 2): (joint absent) WT + MO1-nkx3-2 ZDB-PUB-030304-17
- nup107 (nucleoporin 107): (chondroblast decreased amount) nup107<tsu068Gt/tsu068Gt> (AB) ZDB-PUB-120927-15; (chondrocyte decreased amount) nup107<tsu068Gt/tsu068Gt> (AB) ZDB-PUB-120927-15
- nup62l (nucleoporin 62 like): (ventral region decreased amount) nup62l<zf3224/zf3224> (AB) ZDB-PUB-190908-1; (decreased amount) nup62l<zf3224/zf3224> (AB) ZDB-PUB-190908-1
- p2rx3a (purinergic receptor P2X, ligand-gated ion channel, 3a): (morphology) y1Tg + MO1-p2rx3a ZDB-PUB-090622-4
- pcf11 (PCF11 cleavage and polyadenylation factor subunit): (malformed) pcf11<vbc9/vbc9> ZDB-PUB-190302-2
- phf8 (PHD finger protein 8): (decreased size) WT + MO1-phf8 ZDB-PUB-100719-42
- polr1b (RNA polymerase I subunit B): (absent) hu5910Tg + MO1-polr1b ZDB-PUB-191029-1
- polr1c (RNA polymerase I and III subunit C): (cell population proliferation decreased occurrence) polr1c<hi1124Tg/hi1124Tg> ZDB-PUB-160725-1; (decreased size) polr1c<hi1124Tg/hi1124Tg>; y1Tg ZDB-PUB-160725-1
- polr1d (RNA polymerase I and III subunit D): (cell population proliferation decreased occurrence) polr1d<hi2393Tg/hi2393Tg> ZDB-PUB-160725-1; (decreased size) polr1d<hi2393Tg/hi2393Tg>; y1Tg ZDB-PUB-160725-1
- psmb1 (proteasome 20S subunit beta 1): (morphology) psmb1<hi2939Tg/hi2939Tg>; zf393Tg ZDB-PUB-240823-2
- ptpn11a (protein tyrosine phosphatase non-receptor type 11a): (displaced) WT + MO4-ptpn11a ZDB-PUB-100525-19; (structure) WT + MO4-ptpn11a ZDB-PUB-100525-19; (structure) WT + MO3-ptpn11a ZDB-PUB-100525-19; 1 more
- rcc2 (regulator of chromosome condensation 2): (morphology) y1Tg + MO1-rcc2 ZDB-PUB-140731-3; (fused with pharyngeal arch 2) ba2Tg + MO1-rcc2 ZDB-PUB-140731-3; (morphology) hu5910Tg + MO1-rcc2 ZDB-PUB-140731-3
- ret (ret proto-oncogene receptor tyrosine kinase): (malformed) ret<hu2846/hu2846> ZDB-PUB-100504-24
- s1pr2 (sphingosine-1-phosphate receptor 2): (decreased length) WT + MO1-s1pr2 ZDB-PUB-130904-3; (morphology) WT + MO1-s1pr2 ZDB-PUB-130904-3; (decreased length) s1pr2<ko322/ko322> ZDB-PUB-130904-3
- sec61a1a (SEC61 translocon subunit alpha 1a): (decreased size) sec61a1a<hi1058Tg/hi1058Tg> ZDB-PUB-040708-1
- sertad4 (SERTA domain containing 4): (morphology) WT + MO1-sertad4 ZDB-PUB-201028-10
- sox9a (SRY-box transcription factor 9a): (decreased size) sox9a<hi1134Tg/hi1134Tg> ZDB-PUB-040708-1
- spns2 (SPNS lysolipid transporter 2, sphingosine-1-phosphate): (morphology) spns2<ko157/ko157> ZDB-PUB-130904-3; (embryonic morphogenesis disrupted) spns2<ko157/ko157> ZDB-PUB-130904-3
- tbx1 (T-box transcription factor 1): (neural crest cell present) AB + MO2-tbx1 ZDB-PUB-100614-24; (neural crest cell decreased amount) AB + MO2-tbx1 ZDB-PUB-100614-24
- thraa (thyroid hormone receptor alpha a): (decreased amount) WT + MO2-thraa ZDB-PUB-121205-29
- trappc11 (trafficking protein particle complex subunit 11): (postero-ventral region decreased size) trappc11<hi1532bTg/hi1532bTg> ZDB-PUB-040708-1
- vwa1 (von Willebrand factor A domain containing 1): (hypoplastic) WT + MO1-vwa1 + MO4-tp53 ZDB-PUB-201006-3
- wdr82 (WD repeat domain 82): (decreased size) wdr82<hi2914Tg/hi2914Tg> ZDB-PUB-040708-1
- wnt9a (wingless-type MMTV integration site family, member 9A): (mesenchyme decreased amount) WT + MO1-wnt9a ZDB-PUB-130710-93
- wnt9b (wingless-type MMTV integration site family, member 9B): (decreased amount) AB + MO2-wnt9b ZDB-PUB-151112-9
- zfhx4 (zinc finger homeobox 4): (cranial neural crest decreased distribution) zf4119Tg + MO2-zfhx4 (RW) ZDB-PUB-240926-3; (cranial neural crest spatial pattern) zf4119Tg + MO2-zfhx4 (RW) ZDB-PUB-240926-3
- zic2a (zic family member 2 (odd-paired homolog, Drosophila), a): (decreased size) WT + MO3-zic2a ZDB-PUB-130610-54

Phenotype: pharyngeal arch 1
The first pharyngeal arch, also known as the mandibular arch, forms the jaw. The first pharyngeal arch gives rise to elements of the jaw, with the most anteriorly positioned cranial neural crest cells contributing to mandibular arch structures, including Meckel's and palatoquadrate cartilages that constitute the lower and upper jaw respectively.
Identifier: ZFA:0001612
Synonyms: mandibular arch; visceral arch 1
Parent terms: is a pharyngeal arch
Child terms with annotated genes: mandibular muscle (31); mandibular arch skeleton (616); aortic arch 1 (4)
